urea transmembrane transporter activity
Pseudomonas aeruginosa PAO1, Gene Ontology annotations

Enables the transfer of urea from one side of a membrane to the other. Urea is the water soluble compound H2N-CO-NH2.

Identifier: GO:0015204
Parent terms: is a transmembrane transporter activity
Aspect: molecular function
Evidence codes: IEA electronic annotation

Genes annotated directly (1):
- PA1497 (transporter): enables, IEA
